Organism: Sus scrofa
Source: Gene Ontology annotations
Aspect: biological process
Evidence codes: IEA electronic annotation

Genes annotated directly (3):
- CUL3 (cullin 3): involved in, IEA
- WWTR1 (WW domain containing transcription regulator 1): involved in, IEA
- LIF (LIF interleukin 6 family cytokine): involved in, IEA

Further genes annotated to more specific terms (4):
ING2, STRA8, TDRD12, TGFB2

GO term: stem cell division
The self-renewing division of a stem cell. A stem cell is an undifferentiated cell, in the embryo or adult, that can undergo unlimited division and give rise to one or several different cell types.
Identifier: GO:0017145
Synonyms: stem cell renewal
Parent terms: is a cell division
Child terms with annotated genes: germ-line stem cell division (3); somatic stem cell division (1); asymmetric stem cell division (2)
